# migraine, familial hemiplegic, 3

Organism: Homo sapiens
Source: GenCC gene-disease validity submissions

Genes (1):
- SCN1A (sodium voltage-gated channel alpha subunit 1): strong (autosomal dominant, Ambry Genetics); strong (autosomal dominant, Labcorp Genetics (formerly Invitae)) PMID:16054936 PMID:18621678

Identifier: MONDO:0012320
